Organism: Homo sapiens
Source: miEAA, GO Annotations indirect mature

microRNAs (408):
hsa-let-7a-3p, hsa-let-7b-3p, hsa-let-7b-5p, hsa-let-7e-5p, hsa-let-7f-1-3p, hsa-let-7f-2-3p, hsa-let-7i-5p, hsa-miR-1-3p, hsa-miR-100-5p, hsa-miR-101-3p, hsa-miR-106a-5p, hsa-miR-106b-5p, hsa-miR-10a-3p, hsa-miR-10b-5p, hsa-miR-1178-5p, hsa-miR-1182, hsa-miR-1185-1-3p, hsa-miR-1185-2-3p, hsa-miR-122-5p, hsa-miR-1227-3p, hsa-miR-122b-5p, hsa-miR-1238-3p, hsa-miR-124-3p, hsa-miR-1258, hsa-miR-1266-3p,
hsa-miR-1273h-5p, hsa-miR-1276, hsa-miR-1277-5p, hsa-miR-128-3p, hsa-miR-129-5p, hsa-miR-1301-3p, hsa-miR-1303, hsa-miR-1304-3p, hsa-miR-1305, hsa-miR-1307-3p, hsa-miR-130a-3p, hsa-miR-130b-3p, hsa-miR-130b-5p, hsa-miR-132-3p, hsa-miR-133a-3p, hsa-miR-134-5p, hsa-miR-135a-5p, hsa-miR-135b-5p, hsa-miR-137-3p, hsa-miR-138-2-3p, hsa-miR-141-3p, hsa-miR-142-3p, hsa-miR-142-5p, hsa-miR-143-3p, hsa-miR-143-5p,
hsa-miR-144-3p, hsa-miR-145-5p, hsa-miR-1468-3p, hsa-miR-149-3p, hsa-miR-149-5p, hsa-miR-150-5p, hsa-miR-153-5p, hsa-miR-155-5p, hsa-miR-15b-5p, hsa-miR-17-5p, hsa-miR-183-3p, hsa-miR-183-5p, hsa-miR-186-5p, hsa-miR-188-5p, hsa-miR-18a-3p, hsa-miR-18a-5p, hsa-miR-18b-5p, hsa-miR-190a-3p, hsa-miR-190a-5p, hsa-miR-190b-5p, hsa-miR-1910-5p, hsa-miR-1915-3p, hsa-miR-192-3p, hsa-miR-192-5p, hsa-miR-1976,
hsa-miR-199a-3p, hsa-miR-199a-5p, hsa-miR-199b-5p, hsa-miR-19a-3p, hsa-miR-19b-3p, hsa-miR-200c-3p, hsa-miR-203a-3p, hsa-miR-204-5p, hsa-miR-205-5p, hsa-miR-20a-3p, hsa-miR-20a-5p, hsa-miR-20b-5p, hsa-miR-21-5p, hsa-miR-211-3p, hsa-miR-211-5p, hsa-miR-2114-5p, hsa-miR-2116-3p, hsa-miR-212-3p, hsa-miR-214-3p, hsa-miR-214-5p, hsa-miR-215-5p, hsa-miR-217-5p, hsa-miR-218-5p, hsa-miR-219a-5p, hsa-miR-221-3p,
hsa-miR-221-5p, hsa-miR-223-3p, hsa-miR-223-5p, hsa-miR-2355-5p, hsa-miR-23a-3p, hsa-miR-23b-3p, hsa-miR-24-3p, hsa-miR-25-3p, hsa-miR-26a-5p, hsa-miR-26b-5p, hsa-miR-27a-3p, hsa-miR-27b-3p, hsa-miR-28-5p, hsa-miR-297, hsa-miR-299-3p, hsa-miR-29a-3p, hsa-miR-29a-5p, hsa-miR-29b-3p, hsa-miR-29c-3p, hsa-miR-300, hsa-miR-301a-3p, hsa-miR-301b-3p, hsa-miR-302a-3p, hsa-miR-302a-5p, hsa-miR-302b-3p,
hsa-miR-302c-3p, hsa-miR-302d-3p, hsa-miR-302e, hsa-miR-3065-5p, hsa-miR-30a-5p, hsa-miR-30b-3p, hsa-miR-30b-5p, hsa-miR-30c-1-3p, hsa-miR-30c-2-3p, hsa-miR-30e-5p, hsa-miR-3122, hsa-miR-3124-3p, hsa-miR-3135b, hsa-miR-3152-3p, hsa-miR-3157-5p, hsa-miR-3161, hsa-miR-3194-3p, hsa-miR-3197, hsa-miR-3199, hsa-miR-331-3p, hsa-miR-335-3p, hsa-miR-335-5p, hsa-miR-338-5p, hsa-miR-340-5p, hsa-miR-34a-5p,
hsa-miR-34b-3p, hsa-miR-3529-3p, hsa-miR-3606-3p, hsa-miR-3606-5p, hsa-miR-3609, hsa-miR-3613-3p, hsa-miR-3613-5p, hsa-miR-3614-5p, hsa-miR-3622b-5p, hsa-miR-3652, hsa-miR-365a-5p, hsa-miR-365b-5p, hsa-miR-3666, hsa-miR-3672, hsa-miR-3679-3p, hsa-miR-3688-5p, hsa-miR-3689a-3p, hsa-miR-3689b-3p, hsa-miR-3689c, hsa-miR-3689d, hsa-miR-3692-3p, hsa-miR-372-3p, hsa-miR-373-3p, hsa-miR-374b-3p, hsa-miR-375-3p,
hsa-miR-377-3p, hsa-miR-377-5p, hsa-miR-378c, hsa-miR-381-3p, hsa-miR-3909, hsa-miR-3910, hsa-miR-3913-5p, hsa-miR-3929, hsa-miR-410-3p, hsa-miR-411-5p, hsa-miR-421, hsa-miR-4264, hsa-miR-4273, hsa-miR-4279, hsa-miR-4282, hsa-miR-4284, hsa-miR-4287, hsa-miR-4292, hsa-miR-4294, hsa-miR-4295, hsa-miR-4308, hsa-miR-431-5p, hsa-miR-4311, hsa-miR-4318, hsa-miR-432-3p,
hsa-miR-4325, hsa-miR-433-3p, hsa-miR-4330, hsa-miR-4428, hsa-miR-4430, hsa-miR-4445-5p, hsa-miR-4452, hsa-miR-4478, hsa-miR-4480, hsa-miR-4482-3p, hsa-miR-4493, hsa-miR-450a-1-3p, hsa-miR-450b-3p, hsa-miR-4521, hsa-miR-454-3p, hsa-miR-454-5p, hsa-miR-455-3p, hsa-miR-4638-5p, hsa-miR-4649-3p, hsa-miR-4660, hsa-miR-4662a-3p, hsa-miR-4666a-3p, hsa-miR-4685-3p, hsa-miR-4693-5p, hsa-miR-4694-3p,
hsa-miR-4695-3p, hsa-miR-4697-3p, hsa-miR-4698, hsa-miR-4711-3p, hsa-miR-4713-5p, hsa-miR-4714-3p, hsa-miR-4715-3p, hsa-miR-4720-5p, hsa-miR-4722-3p, hsa-miR-4726-3p, hsa-miR-4728-5p, hsa-miR-4740-3p, hsa-miR-4753-3p, hsa-miR-4770, hsa-miR-4772-3p, hsa-miR-4775, hsa-miR-4782-3p, hsa-miR-4796-3p, hsa-miR-4799-3p, hsa-miR-483-3p, hsa-miR-483-5p, hsa-miR-485-5p, hsa-miR-491-3p, hsa-miR-494-3p, hsa-miR-498-5p,
hsa-miR-5001-3p, hsa-miR-5003-3p, hsa-miR-500a-5p, hsa-miR-501-5p, hsa-miR-5011-5p, hsa-miR-504-3p, hsa-miR-5047, hsa-miR-505-3p, hsa-miR-508-3p, hsa-miR-5089-5p, hsa-miR-511-3p, hsa-miR-513a-3p, hsa-miR-513c-3p, hsa-miR-5186, hsa-miR-5197-5p, hsa-miR-519a-3p, hsa-miR-519b-3p, hsa-miR-519c-3p, hsa-miR-519d-3p, hsa-miR-520a-3p, hsa-miR-520b-3p, hsa-miR-520c-3p, hsa-miR-520d-3p, hsa-miR-520e-3p, hsa-miR-524-5p,
hsa-miR-526b-3p, hsa-miR-532-3p, hsa-miR-539-3p, hsa-miR-539-5p, hsa-miR-548ah-5p, hsa-miR-548aj-5p, hsa-miR-548at-5p, hsa-miR-548aw, hsa-miR-548az-5p, hsa-miR-548f-5p, hsa-miR-548g-5p, hsa-miR-548n, hsa-miR-548p, hsa-miR-548t-5p, hsa-miR-548x-5p, hsa-miR-552-5p, hsa-miR-5571-5p, hsa-miR-5583-3p, hsa-miR-5588-5p, hsa-miR-5590-3p, hsa-miR-567, hsa-miR-5680, hsa-miR-5683, hsa-miR-5690, hsa-miR-5691,
hsa-miR-5693, hsa-miR-5698, hsa-miR-574-5p, hsa-miR-576-3p, hsa-miR-576-5p, hsa-miR-580-3p, hsa-miR-583, hsa-miR-590-3p, hsa-miR-590-5p, hsa-miR-603, hsa-miR-605-3p, hsa-miR-607, hsa-miR-6073, hsa-miR-6083, hsa-miR-6086, hsa-miR-6088, hsa-miR-6126, hsa-miR-6134, hsa-miR-622, hsa-miR-628-5p, hsa-miR-629-3p, hsa-miR-6499-3p, hsa-miR-6513-5p, hsa-miR-6514-3p, hsa-miR-6516-5p,
hsa-miR-665, hsa-miR-670-3p, hsa-miR-6722-5p, hsa-miR-6727-3p, hsa-miR-6728-5p, hsa-miR-6739-3p, hsa-miR-6741-3p, hsa-miR-6747-3p, hsa-miR-675-5p, hsa-miR-6760-3p, hsa-miR-6764-5p, hsa-miR-6765-5p, hsa-miR-6766-3p, hsa-miR-6771-3p, hsa-miR-6778-3p, hsa-miR-6779-5p, hsa-miR-6780a-3p, hsa-miR-6780a-5p, hsa-miR-6785-5p, hsa-miR-6788-5p, hsa-miR-6790-3p, hsa-miR-6791-3p, hsa-miR-6791-5p, hsa-miR-6799-5p, hsa-miR-6805-3p,
hsa-miR-6807-3p, hsa-miR-6811-3p, hsa-miR-6814-5p, hsa-miR-6821-3p, hsa-miR-6829-3p, hsa-miR-6832-3p, hsa-miR-6832-5p, hsa-miR-6836-3p, hsa-miR-6840-3p, hsa-miR-6847-3p, hsa-miR-6851-5p, hsa-miR-6852-3p, hsa-miR-6864-3p, hsa-miR-6866-3p, hsa-miR-6867-3p, hsa-miR-6867-5p, hsa-miR-6872-3p, hsa-miR-6880-5p, hsa-miR-6881-3p, hsa-miR-6883-3p, hsa-miR-6883-5p, hsa-miR-6884-5p, hsa-miR-6888-5p, hsa-miR-6890-3p, hsa-miR-7106-5p,
hsa-miR-7111-3p, hsa-miR-7113-3p, hsa-miR-7154-5p, hsa-miR-7156-5p, hsa-miR-7159-5p, hsa-miR-7160-5p, hsa-miR-744-5p, hsa-miR-765, hsa-miR-766-5p, hsa-miR-769-3p, hsa-miR-769-5p, hsa-miR-7847-3p, hsa-miR-7977, hsa-miR-8052, hsa-miR-8055, hsa-miR-8063, hsa-miR-8064, hsa-miR-8073, hsa-miR-8075, hsa-miR-8485, hsa-miR-877-3p, hsa-miR-887-5p, hsa-miR-889-5p, hsa-miR-892a, hsa-miR-9-3p,
hsa-miR-924, hsa-miR-92a-3p, hsa-miR-92b-3p, hsa-miR-93-5p, hsa-miR-936, hsa-miR-98-3p, hsa-miR-98-5p, hsa-miR-99a-5p

microRNA set: myoblast differentiation (GO:0045445)
